# PMC8020666-pnas.2015855118.sd11.xlsx-LPS strongerResponse-Baboon IRF6

Organism: Homo sapiens
Source: Enrichr library Rummagene transcription factors
Set type: gene sets mined from supplementary tables of open-access papers
Resource: https://rummagene.com/

Genes (1186):
A2M, AAGAB, ABCA2, ABCA4, ABCA6, ABCA9, ABCB11, ABCC1, ABCC4, ABHD14B, ABHD16A, ABI1, ABL2, ABLIM2, ABR, ACAA2, ACAP3, ACHE, ACKR3, ACOT11, ACOT7, ACP1, ACP2, ACSF2, ACSL3,
ACSM3, ACSS1, ACTN3, ADAM9, ADAMTS17, ADCK2, ADGRG5, ADIPOR2, ADPRH, AFF3, AFMID, AGER, AGFG1, AGPAT5, AGTRAP, AK9, AKT3, ALCAM, ALDH16A1, ALDH2, ALDH3B2, ALDOC, ALG6, ALKBH6, ALOX12,
ALPK1, ALPL, AMDHD2, AMN1, AMT, ANAPC2, ANAPC4, ANGEL1, ANGPTL4, ANK1, ANK2, ANKDD1A, ANKEF1, ANKRD17, ANKRD27, ANKUB1, ANO10, ANO6, ANO7, ANTXR2, ANXA3, ANXA4, AOAH, AP1G2, AP1S1,
AP2S1, APBB1, ARFGEF2, ARFGEF3, ARHGAP15, ARHGAP21, ARHGAP24, ARHGAP26, ARHGEF1, ARID5A, ARL8B, ARMC2, ARNT2, ATF6, ATG12, ATG2A, ATG4B, ATG7, ATL2, ATP10B, ATP6V0C, ATP6V1G1, ATP6V1H, ATP8A1, ATP9A,
ATRNL1, AXIN1, BBS1, BBS9, BCAS3, BCAT1, BCL11A, BCR, BEST1, BICDL1, BLMH, BLOC1S2, BLVRB, BMP1, BMP2, BPI, BRAT1, BRME1, BSCL2, BST1, BTBD10, BTBD2, BTG2, BTRC, C1QB,
C2CD5, C3, C3AR1, CA12, CABP4, CACHD1, CALCRL, CALHM2, CAMKMT, CANX, CAPG, CAPN10, CARHSP1, CARS2, CAV2, CAVIN3, CBLIF, CBS, CCDC112, CCDC134, CCDC14, CCDC141, CCDC154, CCDC180, CCDC78,
CCDC80, CCDC92, CCDC97, CCL22, CCM2L, CCNF, CCNT2, CCNY, CD300LF, CD36, CD37, CD52, CD68, CD79A, CD99L2, CDA, CDAN1, CDC25B, CDC26, CDC42EP5, CDCA7L, CDH20, CDH24, CDHR2, CDK14,
CEMIP, CENPX, CEP131, CEP250, CEP57L1, CEP78, CEP85, CEPT1, CERKL, CERS6, CFAP69, CFD, CHIT1, CHKA, CHP1, CHRD, CITED2, CKAP2, CKB, CLCN7, CLEC6A, CLK1, CLOCK, CLPTM1L, CMTM6,
CNTROB, COBLL1, COCH, COG5, COL17A1, COL4A2, COL4A3, COL4A4, COL6A3, COMMD6, COP1, COPRS, COPZ2, COQ10A, COX17, COX18, COX4I1, CP, CPA3, CPAP, CPNE3, CPT1A, CPVL, CRACR2B, CRADD,
CREB3L2, CRIP1, CRNKL1, CRTAP, CRTC1, CRYBG2, CRYL1, CSAD, CSF2, CSNK1E, CST3, CTSA, CTSC, CTSF, CTSL, CTSV, CUL2, CUL4B, CUX2, CXCL14, CYBB, CYP2R1, CYSLTR2, CYTH2, CYTH4,
DAAM1, DAGLB, DBP, DCAF11, DCAF15, DCLK3, DCTN6, DCXR, DDR2, DDX60, DENND2A, DEPP1, DGKE, DIAPH2, DIMT1, DISP1, DLG4, DLK2, DLL4, DNAH1, DNAJB7, DNAJC3, DNASE1L1, DNASE1L3, DNM3,
DNMT3B, DOCK4, DOCK7, DPEP2, DRC10, DROSHA, DTNB, DTNBP1, DTX1, DUSP22, DVL1, DVL1P1, DYNC2H1, DYRK4, DYSF, EBAG9, ECHDC1, EDAR, EEPD1, EFCAB12, EFCC1, EGR2, EHBP1, EHD2, EHMT1,
EHMT2, EIF2D, EIF3A, EIF3E, EIF3F, EIF3L, EIF4E, ELL3, ELMO1, EML3, ENO1, EPG5, EPHA3, EPHX2, EPRS1, ERC2, EREG, ERGIC3, ERI2, ERICH1, ERRFI1, ESPL1, ESRRA, ETFDH, ETV1,
ETV5, EVC2, EXOC3L1, EXTL2, EYA2, F13A1, FABP4, FAF1, FAH, FAM149A, FAM168A, FAM168B, FAM20B, FAM228B, FAM234B, FAM53C, FANCE, FARS2, FAU, FBLIM1, FBN2, FBP1, FBRSL1, FBXL17, FBXO22,
FBXO32, FBXW2, FBXW7, FCER1A, FCER1G, FCER2, FCHO1, FCMR, FCN1, FCN2, FGD2, FGF11, FGFR4, FKBP1A, FKBP1C, FKBP3, FKBP5, FLCN, FLNB, FLT3LG, FMN1, FMO5, FN1, FNBP1L, FNIP2,
FOLR2, FOLR3, FOXK1, FOXP1, FOXRED1, FRMD7, FTCD, FTH1, FXYD5, FYRD1, GADD45G, GALNT10, GALNT7, GALT, GAPT, GARIN1A, GAS2L1, GASK1B, GBE1, GDF15, GDPD1, GEMIN4, GGA1, GGT7, GINS3,
GIT1, GKAP1, GLIS3, GLO1, GLOD4, GLRB, GM2A, GNAS, GNAT2, GNPAT, GNPTG, GON4L, GPC1, GPHA2, GPR34, GPR35, GPR61, GPS1, GPX4, GRAMD4, GRB10, GREM1, GRHL1, GRHPR, GRINA,
GRPEL1, GSE1, GSG1, GTF2B, GTPBP3, GTSE1, GUCY1A1, GUK1, H1-4, HAAO, HACD2, HACD4, HADH, HAVCR2, HDAC8, HDAC9, HEXA, HEY1, HGF, HINT3, HIVEP3, HLA-DMA, HLA-DMB, HLA-DOB, HMGXB3,
HNRNPAB, HNRNPD, HNRNPH3, HPCAL1, HPD, HR, HS3ST1, HSD11B1, HSD17B11, HSD17B8, HSD3B7, HSDL2, HSF5, HSPA12A, HYAL1, IDUA, IFI44L, IFIT1, IFIT1B, IFNAR2, IFT27, IGDCC3, IGF1, IGF2BP3, IGSF10,
IL10, IL11RA, IL1R1, IL1RAP, IL24, IL2RA, IL33, IMPDH1, INKA1, INPP1, INPP5K, INPPL1, INTS11, INTS9, IQGAP2, IRAG1, ITFG2, ITGA9, ITGB5, ITGB7, ITIH1, ITM2B, ITPK1, JAK3, JAM3,
JARID2, JAZF1, KAT14, KAT6B, KCNH3, KCNIP2, KCNMB1, KCNQ5, KDELR3, KDR, KIAA0040, KIAA0408, KIF22, KIF26A, KIZ, KLHDC2, KLHL22, KNOP1, KRCC1, KRT23, KY, LARGE1, LARGE2, LCAT, LCP2,
LDAH, LDB2, LDB3, LDLRAD3, LDLRAD4, LGR5, LGR6, LIF, LIMD1, LIMD2, LINGO1, LITAF, LMBR1, LMNA, LOX, LPAR1, LPCAT4, LPL, LRMDA, LRP8, LRRC28, LRRC31, LRRC38, LRRC45, LRRCC1,
LRRFIP1, LSG1, LSM1, LTBP2, LTC4S, LUC7L2, LY86, LYN, LYSMD1, LYZ, LZTFL1, LZTS2, MACC1, MACIR, MAGI1, MAJIN, MAML2, MAN1C1, MAN2B2, MAOA, MAP2K1, MAP2K5, MAP2K6, MAP3K12, MAP3K15,
MAP3K7, MAPK9, MAPKAPK5, MAPRE2, MARCHF2, MARCO, MARK3, MBNL3, MCEMP1, MCUB, MED30, MEN1, METTL21A, METTL23, MFF, MFSD12, MGAM, MGARP, MGLL, MIB2, MICAL1, MIEF1, MIGA2, MILR1, MITF,
MKNK1, MKS1, MLKL, MLLT3, MMP19, MMP9, MN1, MOB3B, MOSPD3, MPRIP, MPZL2, MRC2, MROH7, MRPL44, MRPS15, MS4A3, MS4A7, MSANTD2, MSH6, MSI2, MT3, MTARC1, MTERF2, MTHFD1, MTHFD1L,
MTMR1, MTMR4, MTMR6, MUC19, MVP, MXD4, MYH11, MYL6, MYLK4, MYO15B, MYO1B, MYO7B, MYRF, NAA25, NAB2, NABP2, NACA, NAGLU, NAP1L2, NASP, NBEAL2, NCAM1, NCAPG, NCLN, NCOR2,
NCS1, NDE1, NDRG3, NDRG4, NECAB3, NEDD9, NF1, NFAT5, NFE2L1, NID2, NINJ2, NIPSNAP3A, NIPSNAP3B, NKD2, NOL3, NOX1, NPAS2, NR1D2, NR1H3, NR1I3, NR4A1, NREP, NRG1, NSA2, NSMAF,
NT5DC1, NT5M, NTHL1, NTRK1, NUCB2, NUDT22, NUMA1, NUP153, NUP210, NVL, NXN, ODAD1, ODF2, OGFOD1, OPLAH, OR6N1, OSBPL10, OSTN, OVCH2, OVOL1, P2RX4, P2RY2, P3H2, P4HB, P4HTM,
PABPC1, PABPC3, PACC1, PACS1, PADI2, PAK1, PALD1, PAM, PARVB, PASK, PAX6, PAXX, PBX1, PBX2, PBX3, PCBD1, PCED1A, PCF11, PCGF1, PCMTD2, PCNA, PCOLCE, PCP4L1, PCSK5, PCSK6,
PDCD4, PDCD6IP, PDE2A, PDE7A, PDLIM1, PDPN, PDSS1, PDXK, PEAR1, PECR, PELI3, PER3, PEX1, PFDN5, PFKL, PGK1, PGLYRP2, PHACTR1, PHKA1, PHKA2, PHLDA1, PHTF2, PHYKPL, PICK1, PIGX,
PIH1D1, PIK3IP1, PIPOX, PITPNC1, PITPNM2, PKIB, PLA1A, PLA2G6, PLA2G7, PLAT, PLCB1, PLCB2, PLCG1, PLD1, PLD3, PLD4, PLD6, PLEC, PLEKHG5, PLEKHH2, PLOD2, PLPP5, PLSCR3, PMM2, PODXL2,
POLD1, POLE, POLG, POLR2C, POLR3F, POMGNT2, POU2F2, POU6F1, PPAN, PPAN-P2RY11, PPARD, PPIF, PPOX, PPP2R5B, PPT2, PRB1, PRB2, PRB3, PRB4, PRCP, PREPL, PRH1, PRH2, PRICKLE2, PRKG2,
PRKN, PROX2, PRR12, PRRG4, PRUNE2, PSIP1, PSMC1, PSMD13, PTDSS2, PTGES, PTGIR, PTGR3, PTPRA, PTPRJ, PTPRU, PUS10, PXN, PYROXD2, QARS1, QPCT, QRICH1, QTMAN, RAB13, RAB22A, RAB30,
RAB3GAP1, RAB3IL1, RABAC1, RABEP1, RABGAP1, RACGAP1, RACK1, RAD9A, RAI14, RALGAPA2, RALY, RAMP1, RANBP3L, RANBP9, RAP1GAP2, RAPH1, RASD1, RASGRF1, RASL11A, RASSF1, RAVER2, RBBP6, RBM19, RBM28, RBM44,
RBPJ, RCAN1, RECQL4, RELT, REPS1, REV3L, RFC2, RFTN2, RGL3, RGMA, RGS10, RHEBL1, RHOBTB1, RHOBTB2, RHOC, RHOT2, RHPN1, RIC8B, RIN1, RMDN1, RMND5B, RNASE10, RNASE6, RNF141, RNF167,
RNF183, RNF213, RNF216, RNGTT, RNMT, RNPEP, ROBO3, ROGDI, RPGRIP1, RPL21, RPL22, RPL23, RPL27, RPL38, RPL6, RPL9, RPP30, RPS11, RPS13, RPS14, RPS4X, RPS6, RPS6KC1, RRAGC, RRM2,
RRP12, RSPH6A, RUFY4, RUNX2, RXYLT1, RYR1, S100A4, S100A6, SAMD10, SART3, SAYSD1, SBF2, SBSPON, SCAMP3, SCMH1, SCN1B, SCN8A, SCP2, SCRN2, SCUBE1, SDCBP, SDS, SDSL, SELENOP, SELP,
SEMA4C, SEMA4D, SENP1, SEPTIN3, SERPINA1, SERPINB10, SESN1, SEZ6, SFRP2, SFSWAP, SH2B1, SH3BGRL, SH3BP5, SH3KBP1, SH3PXD2B, SHMT1, SIGIRR, SIGLEC14, SIGLEC5, SIGMAR1, SIMC1, SIN3B, SIRPB1, SIRPG, SIVA1,
SKIC2, SLA, SLAMF9, SLC12A4, SLC16A10, SLC19A2, SLC23A2, SLC25A20, SLC25A23, SLC25A27, SLC25A5, SLC26A11, SLC2A5, SLC35A3, SLC35F3, SLC37A4, SLC38A1, SLC38A9, SLC46A3, SLC47A1, SLC47A2, SLC52A1, SLC52A2, SLC66A3, SLC9A1,
SLCO3A1, SLCO4A1, SLX4IP, SMAD3, SMARCD3, SMC4, SMC6, SMIM29, SMPD3, SNAI1, SNRNP70, SNX10, SNX12, SNX8, SOCS6, SORBS3, SPATS2L, SPOCK2, SPRED2, SPRY4, SPSB3, SPTA1, SPTAN1, SRGAP2, SRI,
SRP72, SRPK2, SRSF1, SRSF6, STARD5, STC2, STEAP1, STEAP1B, STEAP2, STEAP3, STIM1, STK36, STMN1, STOM, STX1A, SUB1, SUN1, SUOX, SUPT3H, SUPT7L, SUSD1, SYCE3, SYK, SYN1, SYNDIG1,
SYNE3, TAAR1, TAFA5, TARBP1, TAS1R3, TATDN2, TAX1BP1, TBC1D15, TBC1D25, TBC1D31, TBC1D9, TBXAS1, TCAP, TCEA3, TCF7L1, TCIRG1, TDRD6, TEDC2, TEKT2, TEP1, TFAP2E, TFPI2, TGFB1, THBD, THY1,
TIE1, TJP1, TKTL1, TLCD3A, TLE1, TLL2, TLN2, TM2D2, TM7SF2, TMED1, TMED10, TMED2, TMEM115, TMEM143, TMEM190, TMEM204, TMEM231, TMEM237, TMEM25, TMEM259, TMEM63C, TMEM94, TMPRSS11B, TNFRSF12A, TNFRSF13C,
TNIP2, TNNC1, TNS3, TOLLIP, TOP1MT, TOP2B, TOPBP1, TOPORS, TOX2, TP53I13, TPM2, TPPP3, TPTEP2-CSNK1E, TRAK1, TRANK1, TREH, TREML1, TREML2, TRIM11, TRIM14, TRIM3, TRIM62, TRIM7, TRPM2, TSC2,
TSC22D2, TSHZ2, TSHZ3, TSPAN2, TSPAN3, TSPAN32, TSPAN4, TSPAN9, TSPYL2, TTC12, TTC16, TTC7B, TTC8, TTI1, TTLL3, TUBB, TUBB2B, TUBB6, TUBGCP6, TXNDC17, TYMS, UACA, UBAC2, UBASH3B, UBE2D2,
UBL5, UBTF, UBXN11, UGDH, UNC45B, UNC5A, UNC93B1, UNG, UROS, USP19, USP4, USP46, UTP14A, UTP14C, VAMP8, VAPA, VEGFA, VPS11, VPS52, VPS53, WASF1, WBP1, WDFY1, WDR11, WEE1,
WNK1, WNT3, WNT7B, WWP1, XCR1, XPA, XPO5, XPO6, XRCC1, YARS1, YIPF6, YTHDC1, YTHDF1, YWHAG, YY1AP1, ZBTB22, ZBTB44, ZDHHC14, ZDHHC6, ZDHHC9, ZFC3H1, ZFR2, ZGRF1, ZMPSTE24, ZMYND11,
ZNF182, ZNF292, ZNF316, ZNF362, ZNF394, ZNF395, ZNF410, ZNF670, ZNF710, ZSWIM4, ZWINT

Study: PMC8020666
